Organism: Drosophila melanogaster
Source: Gene Ontology annotations
Aspect: molecular function
Evidence codes: IBA biological aspect of ancestor; IDA direct assay; IEA electronic annotation

Genes annotated directly (1):
- egh (egghead): enables, IDA PMID:12454022; IEA; IBA

Further genes annotated to more specific terms (1):
- Alg1 (ALG1, chitobiosyldiphosphodolichol beta-mannosyltransferase)

GO term: beta-1,4-mannosyltransferase activity
Catalysis of the transfer of a mannose residue to an oligosaccharide, forming a beta-(1->4) linkage.
Identifier: GO:0019187
Parent terms: is a mannosyltransferase activity
Child terms with annotated genes: chitobiosyldiphosphodolichol beta-mannosyltransferase activity (1)
